Organism: Drosophila melanogaster
Source: Gene Ontology annotations
Aspect: molecular function
Evidence codes: IEA electronic annotation

Genes annotated directly (1):
- MRP (Multidrug-Resistance like Protein 1): enables, IEA

GO term: ABC-type glutathione S-conjugate transporter activity
Catalysis of the reaction: an S-substituted glutathione(in) + ATP + H2O = an S-substituted glutathione(out) + ADP + phosphate + H+.
Identifier: GO:0015431
Synonyms: ATP-dependent glutathione S-conjugate export pump; GS-X pump; MRP1/GS-X pump
Parent terms: is a ABC-type transporter activity; is a sulfur compound transmembrane transporter activity
